PMC7405480 F1
Homo sapiens, Enrichr library PFOCR Pathways 2023

Study: PMC7405480
Set type: genes read from a pathway figure of a published paper
Resource: https://pfocr.wikipathways.org/

Genes (9):
- FBXW7 (F-box and WD repeat domain containing 7)
- MARCHF8 (membrane associated ring-CH-type finger 8)
- RNF185 (ring finger protein 185)
- RNF38 (ring finger protein 38)
- RNF43 (ring finger protein 43)
- RNF6 (ring finger protein 6)
- STAT3 (signal transducer and activator of transcription 3)
- TRAF2 (TNF receptor associated factor 2)
- UBR5 (ubiquitin protein ligase E3 component n-recognin 5)
